Disease: aniridia 3
Species: Homo sapiens
Database: GenCC gene-disease validity submissions
Identifier: MONDO:0014938

Genes (1):
- TRIM44 (TRIM family member 44): limited (autosomal dominant, Ambry Genetics); limited (autosomal dominant, ClinGen) PMID:26394807; limited (autosomal dominant, Genomics England PanelApp) PMID:26394807; limited (autosomal dominant, Labcorp Genetics (formerly Invitae)) PMID:26394807; 1 more
